Organism: Drosophila melanogaster
Source: Alliance of Genome Resources disease annotations
Evidence codes: IEA electronic annotation

Associated genes (1):
- dpp (decapentaplegic): marker via orthology, IEA based on BMP4 (Hsa)

Further genes annotated to more specific terms (8):
CG15818, lectin-22C, maf-S, RhoGAP5A, salm, salr, slp1, tj

Disease: strabismus
A hyperopia that is characterized by eyes that do not properly align with each other when looking at an object.
Identifier: DOID:540
Synonyms: Comitant Strabismus; Convergent Comitant Strabismus; Noncomitant Strabismus; Phoria; phorias; squint
Parent terms: is a ocular motility disease; is a hyperopia
Child terms with annotated genes: 3MC syndrome 2 (2); Duane retraction syndrome (6)
